Organism: Mus musculus
Source: CellMarker 2.0
Tissue: Prostate
Condition: Prostate Cancer

Marker genes (1):
- Trp63 (transformation related protein 63): reported as P63; experiment (PMID 31138311)

Cell type: Basal cell, Prostate, Prostate Cancer
Cell Ontology: CL:0000646
Papers: BTF3 sustains cancer stem-like phenotype of prostate cancer via stabilization of BMI1. Journal of experimental & clinical cancer research : CR 2019 (PMID 31138311)
